sphingolipid biosynthetic process (GO:0030148)
Mus musculus, miEAA, GO Annotations indirect mature

microRNAs (92):
mmu-miR-19b-3p, mmu-miR-101b-3p, mmu-miR-466n-5p, mmu-miR-139-5p, mmu-miR-466e-5p, mmu-miR-124-3p, mmu-miR-374c-5p, mmu-miR-369-3p, mmu-miR-466h-5p, mmu-miR-219a-5p, mmu-miR-466d-5p, mmu-miR-190b-5p, mmu-miR-466h-3p, mmu-miR-3078-5p, mmu-miR-17-5p, mmu-miR-24-3p, mmu-miR-466m-5p, mmu-miR-122-5p, mmu-miR-181a-5p, mmu-miR-665-3p, mmu-miR-495-3p, mmu-miR-362-5p, mmu-miR-206-3p, mmu-miR-466p-5p, mmu-miR-3082-5p,
mmu-miR-298-5p, mmu-miR-483-5p, mmu-miR-3089-5p, mmu-miR-1971, mmu-miR-494-3p, mmu-miR-133b-3p, mmu-miR-466j, mmu-miR-9-5p, mmu-miR-132-3p, mmu-miR-466i-5p, mmu-miR-466a-5p, mmu-miR-1929-5p, mmu-miR-3966, mmu-miR-340-5p, mmu-miR-129-5p, mmu-miR-1981-5p, mmu-miR-709, mmu-miR-1187, mmu-miR-706, mmu-miR-10b-5p, mmu-miR-669m-5p, mmu-miR-10a-5p, mmu-miR-149-5p, mmu-miR-1892, mmu-miR-743b-3p,
mmu-miR-804, mmu-miR-133a-3p, mmu-miR-101a-3p, mmu-miR-546, mmu-miR-466k, mmu-miR-212-3p, mmu-miR-1954, mmu-miR-694, mmu-miR-15a-5p, mmu-miR-28a-5p, mmu-miR-3110-5p, mmu-miR-764-5p, mmu-miR-301b-3p, mmu-miR-1195, mmu-miR-677-5p, mmu-miR-297a-5p, mmu-miR-425-5p, mmu-miR-3106-5p, mmu-miR-743a-3p, mmu-miR-1192, mmu-miR-708-5p, mmu-miR-466l-5p, mmu-miR-3968, mmu-miR-30e-5p, mmu-miR-188-5p,
mmu-miR-1306-5p, mmu-miR-466i-3p, mmu-miR-377-3p, mmu-miR-5125, mmu-miR-3105-5p, mmu-miR-339-5p, mmu-miR-1900, mmu-miR-190a-5p, mmu-miR-667-3p, mmu-miR-3471, mmu-miR-5135, mmu-miR-218-5p, mmu-miR-590-3p, mmu-miR-3102-5p, mmu-miR-692, mmu-miR-136-5p, mmu-miR-1199-5p
